Gene set: Regulation Of Signaling By NODAL R-HSA-1433617
Species: Homo sapiens
Database: Enrichr library Reactome 2022
Set type: genes taking part in a curated pathway
Resource: https://reactome.org/download-data

Genes (11):
LEFTY2, CRIPTO, DAND5, CFC1, ACVR2B, LEFTY1, ACVR1B, ACVR1C, NODAL, ACVR2A, CRIPTO3
